microRNA set: steroid hormone mediated signaling pathway (GO:0043401)
Species: Rattus norvegicus
Database: miEAA, GO Annotations indirect mature

microRNAs (2):
- rno-miR-30b-5p
- rno-miR-290
